Organism: Danio rerio
Source: Alliance of Genome Resources curated wild-type expression
Aspect: zebrafish anatomy

Genes expressed here (53):
- acana (aggrecan a): (Larval:Day 4, RNA in situ) PMID:19267601; (Hatching:Long-pec, RNA in situ) PMID:29777011; 1 more
- barx1 (BARX homeobox 1): (Larval:Protruding-mouth, RNA in situ) PMID:22884393; (Larval:Protruding-mouth, RNA in situ) PMID:18590717
- bglap (bone gamma-carboxyglutamate protein): (Juvenile:Days 30-44, RNA in situ) PMID:27829009; (Larval:Day 5, RNA in situ) PMID:19906866
- cnmd (chondromodulin): (Hatching:Long-pec, RNA in situ) PMID:18590717
- col10a1a (collagen, type X, alpha 1a): (Larval:Day 5, RNA in situ) PMID:17033725; (Juvenile:Days 30-44, RNA in situ) PMID:27829009
- col11a1a (collagen, type XI, alpha 1a): (Larval:Protruding-mouth, RNA in situ) PMID:20647059
- col11a2 (collagen, type XI, alpha 2): (Larval:Protruding-mouth, RNA in situ) PMID:30249781; (Larval:Protruding-mouth, RNA in situ) PMID:20647059; 1 more
- col1a1a (collagen, type I, alpha 1a): (Juvenile:Days 30-44, RNA in situ) PMID:27829009
- col1a2 (collagen, type I, alpha 2): (Larval:Days 7-13, RNA in situ) PMID:19906866
- col2a1a (collagen, type II, alpha 1a): (Larval:Protruding-mouth, RNA in situ) PMID:20226781; (Larval:Protruding-mouth, RNA in situ) PMID:19595791; 6 more
- cyp26a1 (cytochrome P450 family 26 subfamily A member 1): (Juvenile:Days 30-44, RNA in situ) PMID:27829009
- dact1 (dishevelled binding antagonist of beta catenin 1): (Larval:Protruding-mouth, RNA in situ) PMID:39570288
- dchs2 (dachsous cadherin-related 2): (Hatching:Pec-fin, RNA in situ) PMID:25340762; (Hatching:Long-pec, RNA in situ) PMID:25340762
- dcn (decorin): (Hatching:Long-pec, RNA in situ) PMID:19211552
- dlx1a (distal-less homeobox 1a): (Larval:Day 5, RNA in situ) PMID:16534783; (Larval:Day 4, RNA in situ) PMID:16534783; 1 more
- dlx2a (distal-less homeobox 2a): (Larval:Protruding-mouth, RNA in situ) PMID:16534783; (Larval:Day 5, RNA in situ) PMID:16534783; 1 more
- dlx2b (distal-less homeobox 2b): (Larval:Day 4, RNA in situ) PMID:16534783
- dlx3b (distal-less homeobox 3b): (Larval:Day 5, RNA in situ) PMID:16534783; (Larval:Day 4, RNA in situ) PMID:16534783
- dlx4a (distal-less homeobox 4a): (Larval:Day 4, RNA in situ) PMID:16534783; (Larval:Day 5, RNA in situ) PMID:16534783; 2 more
- dlx4b (distal-less homeobox 4b): (Larval:Day 4, RNA in situ) PMID:16534783; (Larval:Day 5, RNA in situ) PMID:16534783; 1 more
- dlx5a (distal-less homeobox 5a): (Larval:Protruding-mouth, RNA in situ) PMID:16534783; (Larval:Day 4, RNA in situ) PMID:16534783
- dlx6a (distal-less homeobox 6a): (Larval:Day 5, RNA in situ) PMID:16534783; (Larval:Day 4, RNA in situ) PMID:16534783
- fam20b (FAM20B glycosaminoglycan xylosylkinase): (Hatching:Long-pec, RNA in situ) PMID:21901110
- fat3a (FAT atypical cadherin 3a): (Hatching:Long-pec, RNA in situ) PMID:25340762; (Hatching:Pec-fin, RNA in situ) PMID:25340762
- fgfr2 (fibroblast growth factor receptor 2): (Hatching:Long-pec, RNA in situ) PMID:35358504
- fgfr3 (fibroblast growth factor receptor 3): (Juvenile:Days 30-44, RNA in situ) PMID:27829009; (Adult, RNA in situ) PMID:29630949; 1 more
- fjx1 (four-jointed box kinase 1): (Hatching:Pec-fin, RNA in situ) PMID:25340762; (Hatching:Long-pec, RNA in situ) PMID:25340762
- frk (fyn related Src family tyrosine kinase): (Larval:Day 4, RNA in situ) PMID:36070195
- gnav1 (guanine nucleotide binding protein (G protein) alpha v1): (Larval:Protruding-mouth, RNA in situ) PMID:38727814; (Hatching:Long-pec, RNA in situ) PMID:38727814
- hdac4 (histone deacetylase 4): (Larval:Protruding-mouth, RNA in situ) PMID:30643696
- hspb1 (heat shock protein family B (small) member 1): (Larval:Day 4, immunohistochemistry) PMID:23313812
- matn1 (matrilin 1): (Hatching:Long-pec, RNA in situ) PMID:29777011; (Larval:Day 4, immunohistochemistry) PMID:24293366; 1 more
- matn4 (matrilin 4): (Hatching:Long-pec, RNA in situ) PMID:29777011
- mb (myoglobin): (Larval:Day 5, RNA in situ) PMID:19378255
- nectin1a (nectin cell adhesion molecule 1a): (Hatching:Long-pec, RNA in situ) PMID:33436952
- nectin1b (nectin cell adhesion molecule 1b): (Hatching:Long-pec, RNA in situ) PMID:33436952
- nfybb (nuclear transcription factor Y, beta b): (Larval:Days 7-13, RNA in situ) PMID:19442608; (Larval:Day 4, RNA in situ) PMID:19442608
- polr1c (RNA polymerase I and III subunit C): (Larval:Day 5, RNA in situ) PMID:26972049
- ptch1 (patched 1): (Adult, RNA in situ) PMID:29630949
- ptgdsb.1 (prostaglandin D2 synthase b, tandem duplicate 1): (Larval:Days 21-29, RNA in situ) PMID:33462117
- rspo3 (R-spondin 3): (Larval:Day 5, RNA in situ) PMID:33712657
- runx2b (RUNX family transcription factor 2b): (Larval:Protruding-mouth, RNA in situ) PMID:19442608
- sec24d (SEC24 homolog D, COPII coat complex component): (Larval:Protruding-mouth, RNA in situ) PMID:20442775
- sesn1 (sestrin 1): (Larval:Days 21-29, RNA in situ) PMID:33462117
- shox (shox homeobox): (Larval:Protruding-mouth, RNA in situ) PMID:25483930
- sost (sclerostin): (Larval:Day 5, immunohistochemistry) PMID:22575304
- sox9a (SRY-box transcription factor 9a): (Hatching:Pec-fin, RNA in situ) PMID:25340762; (Larval:Day 6, RNA in situ) PMID:17948314; 8 more
- tnmd (tenomodulin): (Larval:Protruding-mouth, RNA in situ) PMID:31100023
- ucmab: (Larval:Day 5, RNA in situ) PMID:21839171
- uxs1 (UDP-glucuronate decarboxylase 1): (Larval:Day 5, RNA in situ) PMID:20226781
- vdra (vitamin D receptor a): (Larval:Protruding-mouth, RNA in situ) PMID:20236534
- wnt5b (wingless-type MMTV integration site family, member 5b): (Hatching:Long-pec, RNA in situ)
- xylt1 (xylosyltransferase I): (Hatching:Long-pec, RNA in situ) PMID:21901110

Structure: palatoquadrate cartilage
Cartilage that is the dorsal component of the first pharyngeal arch.  It is roughly triangular with slightly concave dorsal edges and convex ventral edges.  The anteroventral corner gives rise the quadrate and articulates with the posterior end of  Meckel's cartilage.  The anterodorsal tip articulates with the lateral edge of the ethmoid plate and the posteroventral edge articulates with the anterodorsal edge of the hyosymplectic.
Identifier: ZFA:0001399
Synonyms: dorsal mandibular cartilage; pterygoquadrate; quadrate cartilage
Parent terms: is a pharyngeal arch cartilage; part of palatoquadrate arch
